GM-CSF
Rattus norvegicus, Institute of Bioinformatics, Enrichment Map gene sets

Note: members projected from human orthologs

Genes (62):
- Akt1 (AKT serine/threonine kinase 1)
- Bad (BCL2-associated agonist of cell death)
- Bcar1 (BCAR1 scaffold protein, Cas family member)
- Bcl3 (BCL3, transcription coactivator)
- Cbl (Cbl proto-oncogene)
- Cct5 (chaperonin containing TCP1 subunit 5)
- Chuk (component of inhibitor of nuclear factor kappa B kinase complex)
- Creb1 (cAMP responsive element binding protein 1)
- Crkl (CRK like proto-oncogene, adaptor protein)
- Csf2 (colony stimulating factor 2)
- Csf2rb (colony stimulating factor 2 receptor subunit beta)
- Dpysl2 (dihydropyrimidinase-like 2)
- Elk1 (ETS transcription factor ELK1)
- Ezr (ezrin)
- Fes (FES proto-oncogene, tyrosine kinase)
- Gab1 (GRB2-associated binding protein 1)
- Grb2 (growth factor receptor bound protein 2)
- Gsk3a (glycogen synthase kinase 3 alpha)
- Gsk3b (glycogen synthase kinase 3 beta)
- Hck (HCK proto-oncogene, Src family tyrosine kinase)
- Ikbkb (inhibitor of nuclear factor kappa B kinase subunit beta)
- Jak2 (Janus kinase 2)
- Lyn (LYN proto-oncogene, Src family tyrosine kinase)
- Map2k1 (mitogen activated protein kinase kinase 1)
- Map2k2 (mitogen activated protein kinase kinase 2)
- Map2k3 (mitogen activated protein kinase kinase 3)
- Map2k6 (mitogen-activated protein kinase kinase 6)
- Mapk1 (mitogen activated protein kinase 1)
- Mapk14 (mitogen activated protein kinase 14)
- Mapk3 (mitogen activated protein kinase 3)
- Mapk8 (mitogen-activated protein kinase 8)
- Mapk9 (mitogen-activated protein kinase 9)
- Nfkbia (NFKB inhibitor alpha)
- Park7 (Parkinsonism associated deglycase)
- Pdia3 (protein disulfide isomerase family A, member 3)
- Pfn1 (profilin 1)
- Pik3r1 (phosphoinositide-3-kinase regulatory subunit 1)
- Pik3r2 (phosphoinositide-3-kinase regulatory subunit 2)
- Plcg1 (phospholipase C, gamma 1)
- Prdx3 (peroxiredoxin 3)
- Prkca (protein kinase C, alpha)
- Ptpn6 (protein tyrosine phosphatase, non-receptor type 6)
- Ptprc (protein tyrosine phosphatase, receptor type, C)
- Pxn (paxillin)
- Rack1 (receptor for activated C kinase 1)
- Raf1 (Raf-1 proto-oncogene, serine/threonine kinase)
- Rps6ka2 (ribosomal protein S6 kinase A2)
- Sh2b2 (SH2B adaptor protein 2)
- Shc1 (SHC adaptor protein 1)
- Slc2a1 (solute carrier family 2 member 1)
- Sptan1 (spectrin, alpha, non-erythrocytic 1)
- Stam (signal transducing adaptor molecule)
- Stam2 (signal transducing adaptor molecule 2)
- Stat1 (signal transducer and activator of transcription 1)
- Stat3 (signal transducer and activator of transcription 3)
- Stat5a (signal transducer and activator of transcription 5A)
- Stat5b (signal transducer and activator of transcription 5B)
- Syk (spleen associated tyrosine kinase)
- Tgfb1 (transforming growth factor, beta 1)
- Tgfbr3 (transforming growth factor beta receptor 3)
- Vav1 (vav guanine nucleotide exchange factor 1)
- Yes1 (YES proto-oncogene 1, Src family tyrosine kinase)
